ZNF283 (zinc finger protein 283)
Homo sapiens, ChEA3 tissue library, lung

Content: genes co-expressed with the factor in samples of this tissue

Co-expressed genes (300):
ZNF611, ZNF431, ZNF347, HCAR1, AACS, ZNF724, PABIR3, FRMPD1, SPATA31A7, ELOCP33, LCTL, BCL2L14, AC092933.4, KDM2B, IAPP, GRAMD4P3, PRSS27, MYO18A, RP11-483G21.3, SLC35A3, DDX51, KRTAP9-6, RP11-586D19.1, CHCHD5, AC016712.1,
GNL2, ZNF660, INKA2, MPV17L, GPRASP3, AC110926.4, ART3, KCNJ11, H2AZP3, POLR2J2, RP11-753C18.8, P2RX5-TAX1BP3, KCTD18, RABL2B, SVOP, MRPL49P1, RP11-488C13.1, AIPL1, RP11-176H8.3, GCNA, KHDC1, PRND, MSH5, ASB11, ZNF713,
ZNF554, RPAIN, GINS4, ZNF674, KCNG4, VPS33B, CREG2, ZNF8, HTR7P1, PLA2G2C, CATSPERG, CYP1A2, ALG9, WFDC8, RTP1, LRRC57, ZNF793, RP11-382D8.5, ZNF544, RDH13, RP11-6J24.3, ZNF675, KARS1P3, ACBD7, RPL29P25,
ZNF850, AC025335.1, MRPL48, RPL24P2, ZNF70, ZFP82, CLN3, UEVLD, RP11-566K19.12, CCDC62, ARID3B, PAAF1, DISP2, RPS23P6, RP11-162A23.5, RP11-77H9.1, TRIM63, RP11-270M14.1, CACNB3, FEM1A, OSGEP, HDAC6, RPL26P37, ZCCHC9, ZNF765,
HAMP, AQP6, CCDC38, ZNF585B, ZNF101, SLC4A1AP, SPRYD4, ZNF763, PEX26, TERF1P5, TTPAL, ZNF844, AUNIP, NANOG, VWC2, MSS51, PKD1L2, ZNF665, YPEL1, OPA3, MYO15A, ZBTB3, C2orf92, MPLKIP, GEMIN6,
GRIK1, HSPD1P6, BCLAF3, PCSK7, TCF23, ZNF99, COX18, AC009967.3, P3H4, RP13-104F24.3, HMGB1P39, SLC35G5, CIBAR1P2, TRPM3, YWHAQP5, CH507-9B2.9, ARMC10, SYNPO2L, FRRS1L, NT5DC3, ZNF273, DNAH17, HAP1, AGBL4, LYRM4,
HSPA4L, ZBTB8A, IMP4, CA5A, ZBTB8B, CBX4, PDZD7, CTXND1, C12orf60, ZNF766, DCDC1, THNSL1, LINC03042, CLCN3P1, GOSR1, RP5-1000K24.2, SLC13A1, ZNF785, ABRAXAS1, CTD-2192J16.17, VENTXP4, EFCAB11, OAZ2, FLG2, AC005752.10,
RP11-286N22.8, ZNF396, CA6, GGT5, SAC3D1, RP11-209M4.1, ZNF829, ZNF788P, SPIB, XPNPEP3, ZNF383, MINDY2, HYKK, RPL32P3, GTPBP10, METTL8, NIBAN3, CFAP92, PPP5D1P, PCDHGA6, ACSL6, PLEKHD1, HINFP, RP11-33O4.2, FOXL2NB,
CAPRIN2, KLHL35, AC016582.2, RHEX, MOCOS, ZFP14, YAF2, MTCO1P25, ZNG1F, ZNF891, ZNF962P, ZNF440, EIF4E, GLRA3, CTD-2063L20.1, SFXN2, ZNF789, CCNB3P1, SLC35E3, USP29, RILPL1, NLRP8, RPS6P20, RPL21P106, FAM227A,
SLITRK5, MGC2752, RP11-111M22.2, METTL2B, ZNF630, ORAI2, LINC02210, CYB5R5, RIC3, ZNF562, CTC-281F24.3, RNFT2, HELB, CHRNA7, PCDHB16, LY6G5B, ZNF148, ZNF599, CEP43, CDC20B, DENND5B, RP11-454F8.2, MED18, SLC13A5, NUDT6,
SLC25A16, GFOD2, CYP3A43, ASB18, PANO1, TYW5, XKR5, UQCRHL, TMPRSS12, AVL9, SRGAP1, CEACAM19, NMNAT1, PIGP, CTD-2521M24.4, PDILT, ZNF506, TRUB2, ODAPH, MYT1L, UPB1, CTD-2206N4.4, ZNF225, TIAM2, RP11-44D5.1,
RP11-646I6.3, ATAD5, PCNX4, RPS6KA5, AMD1P4, BCAS3, FBXL8, RP11-730A19.5, RP11-820K3.3, ZNF568, PHAX, CYB5R2, PLIN5, RP11-796G6.1, PTCD2, MLIP, AP5S1, RP11-307A17.2, CHST12, GAL3ST1, LSM11, LIX1, OPRM1, SERPINA10, CHST6
